# ONECUT2 (one cut homeobox 2)

Organism: Homo sapiens
Source: ChEA3 tissue library, adipose
Content: genes co-expressed with the factor in samples of this tissue

Co-expressed genes (300):
TRIM41, IL5RA, AMER3, CYP1A2, EPPK1, RP11-617J18.1, AC073055.2, CTSLP2, RP5-994D16.11, RP11-503N18.5, SLC17A8, ADH6, SYT14, ANKS1B, PPARA, RUNX3, CACNG2, LIPH, GCNT4, PRLHR, SKIDA1, ASB15, OCLN, FAM110B, CAMK2B,
CPEB1, PCDHA5, HEPACAM, MOGAT3, ZNF570, PAX1, PLCE1, RP11-480O10.2, EEF1A1P14, TOX4, KPNB1, LRRC4C, RP11-350G24.2, PRRG3, RP11-229P13.2, CCNI2, OSBPL6, CTD-2369P2.10, TMPRSS3, RALYL, GABBR2, RND2, RP11-334E6.2, NPAS3, EYA1,
SLC3A1, CDH7, RP11-93O17.2, KIAA1210, RPS2P45, KCNJ2, CEP41, RP11-473P24.2, LRRC69, CELF4, RIPPLY3, AL513523.1, AL513523.2, PCNX2, LLNLF-187D8.1, ZNF100, GINS4, HMGN1P14, SHOX, KICS2, PITX1, HINFP, APOBEC3D, RAD52, FAM234B,
DLX6, COMMD4, DNMT3A, RP11-628J14.1, AHDC1, NUDT6, SRCIN1, MARVELD3, PAK3, RPS3AP46, PCDHB9, GJD2, SPATA17, AC000367.1, NPFFR1, PDZD7, TFAP2C, KXD1, ZNF578, ZDHHC2, CNKSR2, ARID3A, GRM3, WDR31, FANK1,
UBTFL9, ERCC4, MPZL3, SLITRK5, ZNF527, RAD51C, RP4-569D19.5, PDGFA, CNR2, GPR35, COA6, SLC35F1, TNFRSF13C, SRSF6, ZNF284, H4C15, TBR1, SPATA4, ZNF66, PXMP4, TBX5, USP49, NINL, PCDHB1, PRRT2,
ZNF414, AIPL1, ZNF70, BMPR1B, MS4A10, AFMID, SYT5, RIC3, RTEL1P1, BTBD7P1, PAX5, EGLN3, SLC15A1, GAD2, ANK3, GDPGP1, HNF1B, SLC41A2, KAT7, SYT12, KBTBD7, PIGX, GPR22, RP11-43P5.1, GPR85,
HAUS5, ACSL6, AC091493.1, XKR6, SDC3, ZNF268, CD47, STRIP2, ATP1B2, SENP2, STX1B, KAT8, U2AF1L4, CREG2, NCALD, CHST5, CNGB1, TIAL1, NMD3, CCDC144CP, MYOG, PARD6B, FGF18, CPNE5, CA13,
CDC42SE1, YWHAQP5, BCDIN3D, NT5DC3, CSMD1, CTD-2062F14.2, TRIM72, MED12L, MRPS23, TLR10, MEMO1, CENPQ, TNFSF13B, RPGRIP1, SLC38A11, CELF5, SHISA2, BMPR1AP1, PGBD4, FAM110D, NTNG1, RAB12, MIR1915HG, KCNMB4, TEX21P,
MYO9A, SUZ12P1, CES3, ZNF280B, ZNF836, GRIN2A, RP11-38O23.4, KSR2, ALG14, SLC14A1, PCSK6, RSRC1, P2RX4, ZNF688, TRIM59, AMMECR1, ZNF678, METTL9, GBP1P1, CFAP157, KCNJ3, ZNF286B, PTGIR, ELAVL3, SCYL3,
FBXL17, GNAZ, SIM2, FAM76A, TIMM50, MIMS1, MIXL1, DCLRE1C, WNT3, C16orf54, RP11-583F2.1, REX1BD, B3GAT2, PIAS2, TVP23A, ACVR2A, PPM1N, WDR43, CD226, CYCSP35, METTL2A, AC073065.3, ZSWIM1, PIGR, MYO15A,
RBM23, LDB3, ZNG1E, CYP4F3, PCDHGA10, RAP2C, INTS6, WDR36, ABHD18, SLC30A7, SHROOM1, CARMIL1, LRRC37A, ZBTB20, EMX2, TBC1D7, SLC60A2P1, KLLN, GAREM1, LANCL3, SLX4IP, KCNMB1, RBM41, STK31, RP11-217O12.1,
GPATCH2, DPF3, ST7L, CHIC2, B3GNT7, SNX27, PPIL6, EFCAB11, RP11-113I24.1, MYO3B, PLEKHA3, TTLL5, CEBPZOS, MMACHC, BTBD9, FGF8, VRK3, ZNF652, FOXL2NB, PAX6, ZNF333, SLC26A4, CCR4, TMEM144, MTTP
